# carbohydrate derivative metabolic process

Organism: Drosophila melanogaster
Source: Gene Ontology annotations
Aspect: biological process
Further genes annotated only to more specific terms: 450
Evidence codes: IEA electronic annotation

The chemical reactions and pathways involving carbohydrate derivative.

Genes annotated directly: involved in, IEA (13):
CG8353, Hexo2, ttv, Hexo1, Pgi, CG8360, fdl, Hex-t1, Hex-A, Hex-C, Gfat1, CG8349, Gfat2

Identifier: GO:1901135
Synonyms: carbohydrate derivative metabolism
Parent terms: is a metabolic process
Child terms with annotated genes: fructose 6-phosphate metabolic process (5); fructose 2,6-bisphosphate metabolic process (1); aminoglycan metabolic process (38); amino sugar metabolic process (34); pentose-phosphate shunt, oxidative branch (3); glycoprotein metabolic process (154); nucleoside metabolic process (47); nucleotide-sugar metabolic process (26); 2'-deoxyribonucleotide metabolic process (8); glycoside metabolic process (4); glucose 1-phosphate metabolic process (1); glyceraldehyde-3-phosphate metabolic process (10); ribose phosphate metabolic process (147); fructose 1,6-bisphosphate metabolic process (2); beta-D-galactose catabolic process via UDP-galactose, Leloir pathway (6); glucose 6-phosphate metabolic process (14); alditol phosphate metabolic process (9); carbohydrate derivative catabolic process (113); carbohydrate derivative biosynthetic process (317); liposaccharide metabolic process (52)
